Organism: Schizosaccharomyces pombe
Source: Gene Ontology annotations
Aspect: cellular component
Evidence codes: ISO sequence orthology

Genes annotated directly (2):
- trp1: part of, ISO
- trp3: part of, ISO

GO term: anthranilate synthase complex
A heterotetrameric enzyme complex made up of two components I and two components II. Catalyzes the formation of anthranilate, pyruvate and L-glutamate from chorismate and L-glutamine.
Identifier: GO:0005950
Parent terms: is a catalytic complex; part of cytoplasm
